gga-miR-12233-3p
Gallus gallus, miRDB v6.0

Method: targets predicted by MirTarget, scored from 50 to 100; a score above 80 is most likely real

Predicted targets, score 80 to 90 (5):
CA5A, HCN3, POMGNT1, USP2, YWHAG

Predicted targets, score 90 to 100 (4):
DLX1, KHDRBS2, LARP1, PRDM6

Transcript models since retired from RefSeq, score 80 or more (4):
XM_003640904, XM_004950239, XM_015298194, XM_015298200
